BETHLEM MYOPATHY 1
Homo sapiens, DisGeNET, curated associations

UMLS: C1834674
Class: Disease or Syndrome

Associated genes (4):
- COL6A1 (collagen type VI alpha 1 chain): score 1.00; CTD, GENOMICS_ENGLAND, UNIPROT; 7 papers
- COL6A3 (collagen type VI alpha 3 chain): score 0.80; CTD, GENOMICS_ENGLAND, UNIPROT; 5 papers
- COL6A2 (collagen type VI alpha 2 chain): score 0.79; CTD, GENOMICS_ENGLAND, UNIPROT; 5 papers
- COL12A1 (collagen type XII alpha 1 chain): score 0.61; CTD, GENOMICS_ENGLAND, ORPHANET; 2 papers
